Kidney Cyst MP:0003675
Mus musculus, Enrichr library MGI Mammalian Phenotype Level 4 2024

Set type: genes associated with a phenotype
Resource: http://www.informatics.jax.org/

Genes (83):
Dchs1, Ovol1, Lamc1, Flcn, Zbtb14, Bmp4, Gldc, Cdkn2c, THUMPD3-AS1, Cep55, Tfap2b, Tbx6, Wdpcp, Nphp3, Dlg5, Uox, Itga3, Dnah11, Fat4, Pkd2, Lrp2, Cys1, Pkd1, Hoxa13, Bcl2,
Tulp3, Ndst1, Ift140, Prickle1, Ucp2, Wt1, Pdgfrb, Cc2d2a, Nfia, Gpc3, Spry1, Grip1, TP63, Cntrl, Tbc1d32, Nek8, Pkhd1, Pdss2, Pdcd4, Fras1, Pde1a, Lzts2, Ift88, Fryl, Xylt2,
Bmp7, Nek1, Dnah5, Pax2, Pigv, Sall1, Mks1, Ptgs2, Ephb4, Sdccag8, Invs, Tmem218, Lama5, Tns1, Arl3, Bbs2, Tsc1, Pcnt, Bicc1, Bbs4, Robo2, Wwtr1, Crb3, Wnt9b, Ret,
Ptk7, Arhgdia, Lgr4, Dact1, Ptgis, Tsc2, Dzip1l, Tmem67
